Bicarbonate transporter, eukaryotic
Homo sapiens, Harmonizome dataset InterPro Predicted Protein Domain Annotations

Link: https://www.ebi.ac.uk/interpro/entry/IPR003020
Set type: protein domain
Association: protein-protein domain associations by sequence similarity to domain signatures
Measurement: association by computational motif search

Genes (10):
- SLC4A1 (solute carrier family 4 member 1 (Diego blood group))
- SLC4A10 (solute carrier family 4 member 10)
- SLC4A11 (solute carrier family 4 member 11)
- SLC4A2 (solute carrier family 4 member 2)
- SLC4A3 (solute carrier family 4 member 3)
- SLC4A4 (solute carrier family 4 member 4)
- SLC4A5 (solute carrier family 4 member 5)
- SLC4A7 (solute carrier family 4 member 7)
- SLC4A8 (solute carrier family 4 member 8)
- SLC4A9 (solute carrier family 4 member 9)
